# GO0006302 double strand break repair

Organism: Rattus norvegicus
Source: miEAA, miRWalk GO mature

microRNAs (5):
- rno-miR-30a-5p
- rno-miR-30b-5p
- rno-miR-30c-5p
- rno-miR-30d-5p
- rno-miR-30e-5p
